Organism: Escherichia coli K-12
Source: Gene Ontology annotations
Aspect: molecular function
Evidence codes: IEA electronic annotation

Genes annotated directly (1):
- fucO (L-1,2-propanediol oxidoreductase): enables, IEA

GO term: R-lactaldehyde reductase activity
Catalysis of the reaction: (R)-propane-1,2-diol + NAD+ = (R)-lactaldehyde + NADH + H+.
Identifier: GO:0052660
Parent terms: is a lactaldehyde reductase activity
